Module: M13.7
Species: Homo sapiens
Database: BloodGen3 blood transcription modules
Module aggregate: A33
Method: co-expression across 16 blood transcriptome conditions

Genes (98):
ABHD3 ACAP2 ACSL3 AHCTF1 AKAP13 ANXA11 AP3S1 ARFGAP3 ARFIP1 ARHGAP19 ATP2B4 BMAL1 CAMK1D CAMK2G CBL CCNG2 CDC123 CERS2 CHMP2B CHUK CRK CWC25 DICER1 DIP2B DNAJB6
DPYD DUSP18 DYRK1A ELMO1 FEM1C HBP1 HERC4 HNRNPL IFNAR2 ITFG1 IVNS1ABP JKAMP KDM3B KDM5B KIDINS220 KLHL5 KLHL8 LACTB LGALS8 LOC644935 LYST MANBA MAP3K8 MAP4K4 ME2
MIER1 MTMR6 NCOA7 NIPBL NPEPPS NUAK2 NUP153 OSBPL9 PAM PANK2 PAPSS1 PELI2 PHF20L1 PIP4P2 PTPN12 PTTG1IP RFFL RMI1 RNF135 RNF145 SCYL2 SDF2 SENP6 SERINC1 SLK
SMCHD1 SP3 SPAG9 SPAST ST8SIA4 STAU1 STX7 STXBP3 SUPT20H TBC1D15 TBK1 TMEM167B TXNRD1 UGP2 USP15 USP38 VCPIP1 VCPKMT WIPF1 XRN2 ZDHHC17 ZNF143 ZSWIM6
